SCAR complex
Dictyostelium discoideum, Gene Ontology annotations

A pentameric complex that includes orthologues of human PIR121, Nap1, Abi, SCAR, and HSPC300 and regulates actin polymerization and/or depolymerization through small GTPase mediated signal transduction.

Identifier: GO:0031209
Synonyms: WAVE complex; WAVE regulatory complex
Parent terms: is a protein-containing complex; part of cytoplasm
Aspect: cellular component
Evidence codes: IBA biological aspect of ancestor; IDA direct assay; IEA electronic annotation

Genes annotated directly (5):
- abiA (component of SCAR regulatory complex): part of, IDA PMID:17314411; IDA PMID:18261908; IBA
- hspc300 (component of SCAR regulatory complex): part of, IDA PMID:17314411; IDA PMID:19228419; IEA; IBA
- napA (component of SCAR regulatory complex): part of, IDA PMID:16581519; IBA
- pirA (component of SCAR regulatory complex): part of, IDA PMID:15506982; IDA PMID:16581519; IDA PMID:17314411; IBA
- scrA (hypothetical protein): part of, IDA PMID:16581519; IDA PMID:17314411; IDA PMID:20493808; IDA PMID:39332399; 1 more
